PMC5710802 F3
Homo sapiens, Enrichr library PFOCR Pathways 2023

Study: PMC5710802
Set type: genes read from a pathway figure of a published paper
Resource: https://pfocr.wikipathways.org/

Genes (10):
- CASP10 (caspase 10)
- CASP3 (caspase 3)
- CASP8 (caspase 8)
- FADD (Fas associated via death domain)
- IL10 (interleukin 10)
- IL6 (interleukin 6)
- IRF7 (interferon regulatory factor 7)
- MAVS (mitochondrial antiviral signaling protein)
- TANK (TRAF family member associated NFKB activator)
- TRADD (TNFRSF1A associated via death domain)
